Organism: Homo sapiens
Source: Enrichr library PFOCR Pathways 2023
Set type: genes read from a pathway figure of a published paper
Resource: https://pfocr.wikipathways.org/

Genes (9):
- STAT3 (signal transducer and activator of transcription 3)
- TYK2 (tyrosine kinase 2)
- STAT6 (signal transducer and activator of transcription 6)
- MYD88 (MYD88 innate immune signal transduction adaptor)
- MAK (male germ cell associated kinase)
- IL33 (interleukin 33)
- JAK2 (Janus kinase 2)
- TRAF6 (TNF receptor associated factor 6)
- JAK1 (Janus kinase 1)

Set: PMC8024568 F1
Study: PMC8024568
